# smoothened signaling pathway involved in spinal cord motor neuron cell fate specification (GO:0021776)

Organism: Mus musculus
Source: miEAA, GO Annotations indirect mature

microRNAs (5):
- mmu-miR-1264-3p
- mmu-miR-340-5p
- mmu-miR-3963
- mmu-miR-687
- mmu-miR-9-5p
